ZM-447439
Homo sapiens, DSigDB

Evidence: kinase inhibitor profiling, LINCS panel

Targets (44):
- ABL1 (ABL proto-oncogene 1, non-receptor tyrosine kinase): 3.5% of control activity at 10uM; 1.8% of control activity at 10uM; 7.6% of control activity at 10uM; 7.8% of control activity at 10uM
- AURKA (aurora kinase A): 8.6% of control activity at 10uM
- AURKB (aurora kinase B): 0.2% of control activity at 10uM
- AXL (AXL receptor tyrosine kinase): 1.8% of control activity at 10uM
- BLK (BLK proto-oncogene, Src family tyrosine kinase): 0.5% of control activity at 10uM
- BTK (Bruton tyrosine kinase): 7.3% of control activity at 10uM
- CDK11A (cyclin dependent kinase 11A): 6.9% of control activity at 10uM
- CDK7 (cyclin dependent kinase 7): 6.5% of control activity at 10uM
- CDKL2 (cyclin dependent kinase like 2): 12.0% of control activity at 10uM
- CSK (C-terminal Src kinase): 7.9% of control activity at 10uM
- EGFR (epidermal growth factor receptor): 0.7% of control activity at 10uM; 6.2% of control activity at 10uM; 0.5% of control activity at 10uM; 8.8% of control activity at 10uM
- EPHB6 (EPH receptor B6): 2.0% of control activity at 10uM
- ERBB2 (erb-b2 receptor tyrosine kinase 2): 0.0% of control activity at 10uM
- ERBB3 (erb-b2 receptor tyrosine kinase 3): 1.0% of control activity at 10uM
- ERBB4 (erb-b2 receptor tyrosine kinase 4): 0.7% of control activity at 10uM
- FLT3 (fms related receptor tyrosine kinase 3): 8.8% of control activity at 10uM; 6.0% of control activity at 10uM; 13.0% of control activity at 10uM; 4.0% of control activity at 10uM
- HCK (HCK proto-oncogene, Src family tyrosine kinase): 2.0% of control activity at 10uM
- HIPK1 (homeodomain interacting protein kinase 1): 14.0% of control activity at 10uM
- HIPK4 (homeodomain interacting protein kinase 4): 4.9% of control activity at 10uM
- KIT (KIT proto-oncogene, receptor tyrosine kinase): 0.0% of control activity at 10uM; 1.9% of control activity at 10uM; 5.8% of control activity at 10uM
- LCK (LCK proto-oncogene, Src family tyrosine kinase): 0.2% of control activity at 10uM
- LTK (leukocyte receptor tyrosine kinase): 6.3% of control activity at 10uM
- LYN (LYN proto-oncogene, Src family tyrosine kinase): 7.2% of control activity at 10uM
- MAP2K1 (mitogen-activated protein kinase kinase 1): 0.1% of control activity at 10uM
- MAP2K2 (mitogen-activated protein kinase kinase 2): 0.1% of control activity at 10uM
- MAP2K5 (mitogen-activated protein kinase kinase 5): 0.3% of control activity at 10uM
- MAP4K5 (mitogen-activated protein kinase kinase kinase kinase 5): 2.7% of control activity at 10uM
- MERTK (MER proto-oncogene, tyrosine kinase): 2.4% of control activity at 10uM
- MET (MET proto-oncogene, receptor tyrosine kinase): 4.0% of control activity at 10uM; 3.8% of control activity at 10uM; 8.4% of control activity at 10uM
- MKNK2 (MAPK interacting serine/threonine kinase 2): 4.2% of control activity at 10uM
- MST1R (macrophage stimulating 1 receptor): 3.9% of control activity at 10uM
- PDGFRA (platelet derived growth factor receptor alpha): 2.0% of control activity at 10uM
- PDGFRB (platelet derived growth factor receptor beta): 1.1% of control activity at 10uM
- PIK3C2G (phosphatidylinositol-4-phosphate 3-kinase catalytic subunit type 2 gamma): 14.0% of control activity at 10uM
- PLK4 (polo like kinase 4): 2.0% of control activity at 10uM
- PTK6 (protein tyrosine kinase 6): 0.8% of control activity at 10uM
- RET (ret proto-oncogene): 12.0% of control activity at 10uM; 0.2% of control activity at 10uM; 9.6% of control activity at 10uM; 0.1% of control activity at 10uM
- RIPK2 (receptor interacting serine/threonine kinase 2): 2.8% of control activity at 10uM
- RPS6KB1 (ribosomal protein S6 kinase B1): 7.4% of control activity at 10uM
- SLK (STE20 like kinase): 1.0% of control activity at 10uM
- SRMS (src-related kinase lacking C-terminal regulatory tyrosine and N-terminal myristylation sites): 2.4% of control activity at 10uM
- STK10 (serine/threonine kinase 10): 0.2% of control activity at 10uM
- TNK2 (tyrosine kinase non receptor 2): 5.9% of control activity at 10uM
- ULK3 (unc-51 like kinase 3): 7.3% of control activity at 10uM
